Kinase: CHUK (component of inhibitor of nuclear factor kappa B kinase complex)
Species: Homo sapiens
Database: KEA3, mentha library
Content: binding partners from mentha

Interacting proteins (151):
ACTG1, AKT1, AKT2, ARRB2, ATG16L2, AURKA, BCL10, BCL2, BTRC, CALM3, CAPZA1, CARD11, CASP8, CD40, CDC37, CDKN1B, CHUK, CLTC, CLU, COMMD7, COPS3, COPS5, CREBBP, CSNK2A1, CTNNB1,
CUEDC2, CUL1, DHX29, DHX40, DUSP1, EEF1A2, EGLN3, EIF2AK2, ELAVL1, ELP1, EP300, ERBIN, ERC1, ESR1, FANCA, FKBP5, FOXO3, GLI1, H3C13, HNRNPA1, HSP90AA1, HSP90AB1, HSPA1A, HSPA9, HSPB1,
HTT, IKBKB, IKBKE, IKBKG, INSYN2A, IRAK1, IRF5, IRS1, KEAP1, KLHL21, MAGED1, MAP3K1, MAP3K11, MAP3K14, MAP3K21, MAP3K3, MAP3K4, MAP3K7, MAP3K8, MTOR, MYC, MYH10, MYH14, MYH9, MYL12A,
MYL12B, MYL6, MYO1D, NCOA3, NCOR1, NCOR2, NFKB1, NFKB2, NFKBIA, NFKBIB, NFKBIE, NLRC5, NLRP2, NLRP4, NTRK1, PAX8, PIAS1, PKM, PPM1B, PPP1CA, PPP2CA, PRKCA, PRKCB, PRKCD, PRKCI,
PRKCQ, PRKDC, PSG1, PSMD9, PYCARD, RELA, RELB, RICTOR, RIPK1, RIPK2, RPL27, RPTOR, SASH1, SHARPIN, SHC4, SMAD2, SMAD3, SMN2, SRC, SRPK1, SRPK2, STAP2, STUB1, TAB2, TANK,
TNF, TNFAIP3, TNFRSF1A, TNFRSF1B, TNIP2, TP53, TP63, TP73, TPM3, TPX2, TRADD, TRAF1, TRAF2, TRAF3IP2, TRAF4, TRAF6, TRIM22, TRIM27, TRIM40, TRPC4AP, TUBA3D, TUBB, TUBB4A, UBE2I, UBE2N,
USP18
